CASC2 (Homo sapiens): relations recorded in curated interaction databases

CASC2 interacts with AGO2 (BioGRID) [PMID 33174006]; HNRNPL (BioGRID) [PMID 28611215]; RIGI (BioGRID) [PMID 32513696].